Disease: estrogen receptor-negative breast cancer
Species: Xenopus tropicalis
Database: Alliance of Genome Resources disease annotations
Description: A hormone receptor-negative breast cancer that is characterized by the absence of estrogen receptors.
Identifier: DOID:0060076
Parent terms: is a hormone receptor-negative breast cancer
Evidence codes: IEA electronic annotation

Associated genes (1):
- cyb5r3 (cytochrome b5 reductase 3): marker via orthology, IEA based on CYB5R3 (Hsa)
